Organism: Danio rerio
Source: Alliance of Genome Resources disease annotations
Evidence codes: IEA electronic annotation

Associated genes (22):
- cat (catalase): marker via orthology, IEA based on CAT (Hsa)
- zgc:194990 (zgc:194990): implicated via orthology, IEA based on MEFV (Hsa), Mefv (Mmu)
- mthfr (methylenetetrahydrofolate reductase (NAD(P)H)): implicated via orthology, IEA based on MTHFR (Hsa)
- f2 (coagulation factor II, thrombin): marker via orthology, IEA based on F2 (Hsa)
- si:ch211-114c12.5 (si:ch211-114c12.5): implicated via orthology, IEA based on MEFV (Hsa), Mefv (Mmu)
- thbd (thrombomodulin): marker via orthology, IEA based on THBD (Hsa)
- abcb4 (ATP binding cassette subfamily B member 4): implicated via orthology, IEA based on ABCB1 (Hsa)
- nod2 (nucleotide-binding oligomerization domain containing 2): implicated via orthology, IEA based on NOD2 (Hsa)
- igf1 (insulin like growth factor 1): marker via orthology, IEA based on IGF1 (Hsa)
- il1b (interleukin 1, beta): marker via orthology, IEA based on IL1B (Hsa)
- cyp3a65 (cytochrome P450, family 3, subfamily A, polypeptide 65): implicated via orthology, IEA based on CYP3A4 (Hsa)
- pomcb (proopiomelanocortin b): implicated via orthology, IEA based on POMC (Hsa)
- cyp3c1 (cytochrome P450, family 3, subfamily c, polypeptide 1): implicated via orthology, IEA based on CYP3A4 (Hsa)
- si:dkey-219e21.2 (si:dkey-219e21.2): implicated via orthology, IEA based on MEFV (Hsa), Mefv (Mmu)
- ace (angiotensin I converting enzyme (peptidyl-dipeptidase A) 1): implicated via orthology, IEA based on ACE (Hsa)
- tlr4ba (toll-like receptor 4b, duplicate a): implicated via orthology, IEA based on TLR4 (Hsa)
- il6 (interleukin 6 (interferon, beta 2)): marker via orthology, IEA based on IL6 (Hsa)
- si:ch73-54f23.4 (si:ch73-54f23.4): implicated via orthology, IEA based on MEFV (Hsa), Mefv (Mmu)
- pomca (proopiomelanocortin a): implicated via orthology, IEA based on POMC (Hsa)
- adipoqa (adiponectin, C1Q and collagen domain containing, a): marker via orthology, IEA based on ADIPOQ (Hsa)
- serpine1 (serpin peptidase inhibitor, clade E (nexin, plasminogen activator inhibitor type 1), member 1): implicated via orthology, IEA based on SERPINE1 (Hsa)
- adipoqb (adiponectin, C1Q and collagen domain containing, b): marker via orthology, IEA based on ADIPOQ (Hsa)

Disease: familial Mediterranean fever
An autoinflammatory disease characterized by recurrent episodes of fever and acute inflammation of the membranes lining the abdomen, joints and lungs; that has material basis in mutations in the MEFV gene, which encodes the protein pyrin.
Identifier: DOID:2987
Synonyms: benign paroxysmal peritonitis; Familial Paroxysmal Polyserositis; FAMILIAL PERIODIC FEVER; FMF; Periodic Disease; periodic diseases
Parent terms: is a autosomal genetic disease; is a Hereditary Autoinflammatory Diseases
